Organism: Homo sapiens
Source: Enrichr library Rummagene transcription factors
Set type: gene sets mined from supplementary tables of open-access papers
Resource: https://rummagene.com/

Genes (30):
- ABCB1 (ATP binding cassette subfamily B member 1)
- CAPG (capping actin protein, gelsolin like)
- CAVIN1 (caveolae associated protein 1)
- CDH10 (cadherin 10)
- CKB (creatine kinase B)
- DGKG (diacylglycerol kinase gamma)
- EFEMP2 (EGF-like fibulin extracellular matrix protein 2)
- ETV1 (ETS variant transcription factor 1)
- FBXO2 (F-box protein 2)
- GMFG (glia maturation factor gamma)
- GRIA2 (glutamate ionotropic receptor AMPA type subunit 2)
- ISG15 (ISG15 ubiquitin like modifier)
- LIF (LIF interleukin 6 family cytokine)
- NMRK1 (nicotinamide riboside kinase 1)
- NR0B1 (nuclear receptor subfamily 0 group B member 1)
- OASL (2'-5'-oligoadenylate synthetase like)
- OS9 (OS9 endoplasmic reticulum lectin)
- PCP4 (Purkinje cell protein 4)
- PDE4B (phosphodiesterase 4B)
- PHLDA1 (pleckstrin homology like domain family A member 1)
- PLAU (plasminogen activator, urokinase)
- RGS5 (regulator of G protein signaling 5)
- RNASE6 (ribonuclease A family member 6)
- SLC4A4 (solute carrier family 4 member 4)
- ST18 (ST18 C2H2C-type zinc finger transcription factor)
- STMN2 (stathmin 2)
- TNC (tenascin C)
- TRAM2 (translocation associated membrane protein 2)
- TRIO (trio Rho guanine nucleotide exchange factor)
- UGT8 (UDP glycosyltransferase 8)

Set: PMC3729040-NIHMS474885-supplement-1.pdf-30-FOXG1 FOXG1
Study: PMC3729040
